Organism: Drosophila melanogaster
Source: Alliance of Genome Resources curated wild-type expression

Genes expressed here (5):
- ko (knockout): (embryonic stage 15, RNA in situ) PMID:9311990; (embryonic stage 14, RNA in situ) PMID:9311990; 1 more
- l(3)A6-3-56 (lethal (3) A6-3-56): (embryonic stage 16, in situ reporter) PMID:28305845; (embryonic stage 17, in situ reporter) PMID:28305845; 1 more
- Sema5c (Semaphorin 5c): (embryonic stage 16, immunohistochemistry) PMID:11458392; (embryonic stage 16, RNA in situ) PMID:11458392
- tey (teyrha-meyrha): (embryonic stage 15, in situ reporter) PMID:14729572; (embryonic stage 16, in situ reporter) PMID:14729572; 5 more
- TyrRII (Tyramine receptor II): (third instar larval stage, in situ reporter) PMID:25743690

Further genes annotated to more specific terms (25):
- Poxm (Pox meso)
- vg (vestigial)
- Wnt4 (Wnt oncogene analog 4)
- Ptx1 (Ptx1)
- NetB (Netrin-B)
- NT1 (Neurotrophin 1)
- Drl-2 (Derailed 2)
- sd (scalloped)
- side-VI (sidestep VI)
- Csp (Cysteine string protein)
- l(3)H94 (lethal (3) H94)
- nau (nautilus)
- Sulf1 (Sulfated)
- caps (capricious)
- cact (cactus)
- shakB (shaking B)
- spz5 (spatzle 5)
- Tl (Toll)
- dl (dorsal)
- mtSSB (mitochondrial single stranded DNA-binding protein)
- CG6867 (uncharacterized protein)
- CaMKII (Calcium/calmodulin-dependent protein kinase II)
- nSyb (neuronal Synaptobrevin)
- ago (archipelago)
- Ip6k (Inositol hexakisphosphate kinase)

Structure: ventral longitudinal muscle cell
Any muscle cell (FBbt:00005074) that is part of some ventral longitudinal muscle (FBbt:00058315).
Identifier: FBbt:00000482
Parent terms: is a longitudinal muscle cell; is a larval internal muscle cell; part of ventral longitudinal muscle
Child terms with annotated genes: mesothoracic ventral longitudinal muscle cell (1); metathoracic ventral longitudinal muscle cell (1); A1-7 ventral longitudinal muscle cell (24); muscle cell of ventral longitudinal muscle 3 (15); muscle cell of ventral longitudinal muscle 4 (15); muscle cell of ventral longitudinal muscle 2 (16); muscle cell of ventral longitudinal muscle 1 (19)
